Organism: Homo sapiens
Source: Enrichr library Virus-Host PPI P-HIPSTer 2020
Set type: human proteins that interact, or are predicted to interact, with a virus or viral protein
Resource: http://phipster.org/

Genes (17):
- SFN (stratifin)
- BAG3 (BAG cochaperone 3)
- BRCA1 (BRCA1 DNA repair associated)
- SRC (SRC proto-oncogene, non-receptor tyrosine kinase)
- GRB2 (growth factor receptor bound protein 2)
- FN1 (fibronectin 1)
- YWHAG (tyrosine 3-monooxygenase/tryptophan 5-monooxygenase activation protein gamma)
- YWHAQ (tyrosine 3-monooxygenase/tryptophan 5-monooxygenase activation protein theta)
- YWHAZ (tyrosine 3-monooxygenase/tryptophan 5-monooxygenase activation protein zeta)
- YWHAH (tyrosine 3-monooxygenase/tryptophan 5-monooxygenase activation protein eta)
- YWHAE (tyrosine 3-monooxygenase/tryptophan 5-monooxygenase activation protein epsilon)
- STAT3 (signal transducer and activator of transcription 3)
- STAT1 (signal transducer and activator of transcription 1)
- ATM (ATM serine/threonine kinase)
- EGFR (epidermal growth factor receptor)
- CTNNB1 (catenin beta 1)
- YWHAB (tyrosine 3-monooxygenase/tryptophan 5-monooxygenase activation protein beta)

Gene set: O'nyong-nyong virus C protein
